Human papillomavirus type 54: curated Gene Ontology annotations
Source: UniProt-GOA
Evidence codes: ISS sequence or structural similarity

host cell cytoplasm (cellular component, GO:0030430)
- E4 (Protein E4): located in, ISS

host cell nucleus (cellular component, GO:0042025)
- P0DKA7 (Protein E8^E2C): located in, ISS
- E4: located in, ISS
